# regulation of apoptotic process

Organism: Homo sapiens
Source: Harmonizome dataset GO Biological Process Annotations 2015
Set type: biological process

Any process that modulates the occurrence or rate of cell death by apoptotic process. (Gene Ontology, GO_0042981)

Genes (1310):
TNFSF18, NDNF, MEIS3, CCL2, NIBAN2, FCMR, VEGFA, HSPD1, SCRT2, FGD4, PXT1, CLCF1, CXCL12, RORC, TGFBR1, DIABLO, KDR, CDKN1A, SFN, FHL2, SNAI2, MNDA, CPEB4, TRAF1, ERBB3,
POU3F4, CSTB, BRCA1, PPM1F, IGF1, RPS3, ANP32B, PROC, PSMA3, PLAUR, ITGA1, HRG, TCF7L2, PSMA7, FADD, IFT57, CASP9, ADNP, TAF9B, STK17B, ATG5, OGG1, FLT4, ADCY10, PLAGL2,
CIAPIN1, GZMB, USP47, FGFR3, PDGFRB, MOAP1, TIMP1, BNIP3L, KDM2B, TNFRSF10A, LIG4, CITED1, SOCS2, EGR2, MAP2K6, GABRB2, DEDD, LHX3, CHD8, DDIAS, RAMP2, STX4, FGG, TMBIM4, FMN2,
FRS2, VAV2, UNG, ACTC1, ADIPOQ, DELE1, SRPK2, NME1, LPAR1, BIRC3, DNAJA1, NR4A3, AATF, HMGB2, NME4, MIF, CXCR2, CAPN10, EGR4, TIAM1, PPT1, MAGED1, CASP5, NEXN, UBD,
HYAL2, BCLAF1, CEBPB, NONO, HIF1A, TXNDC5, NCKAP1L, ARAF, APPL1, XDH, RARB, BCL6, SLC25A5, ADAM17, BLM, PRKDC, PSME3, CD3E, DAB2, ATP5IF1, GPAM, GADD45G, SETX, HMGN5, CFL1,
TMEM161A, NFKBIA, RB1CC1, ILK, KCNIP3, APOH, PDCD1, CRIPTO, NR2E1, ENDOG, RRM2B, COL18A1, GNRH1, IGF2R, MAP2K4, GCM2, MCF2L, DNAJB6, CSF2, C1QBP, GHRL, RASGRF2, FBXO10, TNFRSF12A, ARHGAP10,
TNFAIP8, CDH1, PCSK9, WFS1, PLK3, LEFTY2, RBM5, UNC5C, HTR2B, BCL2L11, IGF1R, ANGPT4, CD27, LHX4, ADAR, GAS6, TNFAIP3, INS, PRKCI, SERPINE1, CX3CR1, RPS3A, POR, PSEN1, GRK5,
IL1RN, ARHGEF18, ATOH1, UBE2M, TGFA, ATG7, SOCS3, COA8, GSTP1, TYRO3, PF4, FZD3, RAG1, AKR1C3, NUPR1, DAPK3, PSMD2, PRKCG, BMP4, HIPK3, TNF, ATM, IL20RA, ERCC3, HRK,
ING5, ARF4, PSMB11, NGF, NOTCH1, DAP, LIMS1, ITCH, NAE1, AIFM1, EGR1, PCNT, SOX2, SAV1, UBE2B, ST20, MAP2K5, KLF4, HERPUD1, TGFB1, DAPK1, WNT9A, SCRIB, SLC35F6, FGF8,
UBE2V2, RGCC, MAP3K7, CTLA4, PSMC3, PSMD14, FAIM, NACC2, PRDX5, CARD14, BCL2L1, STK17A, FGB, EDNRA, FABP1, LTF, DDX3X, NSMAF, CDC42, PSMB9, GDF15, IDO1, CREB3L1, NME5, SDF2L1,
VAV1, RPS6KA2, KLHL20, CD40, MAL, DRAXIN, PRAMEF22, CARD18, TCP1, NCF2, CDKN1B, WNT10B, SFPQ, CX3CL1, UACA, IFNG, SIRT2, FXN, PSMB4, CHL1, BIRC6, CNTFR, CASP8, CYLD, PIP,
FYN, TRAF7, VCP, NPM1, GFRAL, RPS27A, GDF2, LCK, MAP3K20, REST, SLC40A1, AARS1, BMP2, RXFP2, ARHGEF7, TRIO, NTSR1, NEFL, PROKR1, NPY5R, CFLAR, SYCE3, STK3, OBSCN, TFDP1,
CARD11, TNFRSF6B, PAK3, CAST, DDAH2, GATA3, FOXO1, AIF1, FGA, NAT8B, FGF10, SGK1, WT1, CORO1A, ALK, TRAP1, FAF1, FOXO3, LGALS16, GDF6, NAA16, NGEF, ADM, KRT18, PSMG2,
IL4, BRMS1, IGBP1, HRAS, HSPB1, IRS2, PSMD10, GATA6, PAX7, PINK1, SNAI1, TMC8, CHST11, SIGMAR1, PDIA2, EDN1, ZNF385A, SYCP2, THRA, HDAC1, BTG2, ALB, PRELID1, TOX3, DIP2A,
VAV3, STAR, PTK2B, NR4A2, MAPK7, ANXA5, ASCL1, HMGA2, PRKCD, MSH2, SOD2, NOS3, SMAD1, STEAP3, PPP2R1B, COL2A1, SLC9A1, GADD45A, CASP4, APBB1, PDX1, RUNX3, PRAMEF1, MAP3K9, PSMB6,
TNFRSF25, GDF7, DNAJC3, SOX10, BAG5, PPIF, TLE5, PAX2, GRIN1, LRP1, NET1, SAP18, MYBBP1A, SOS1, PML, ITGAV, RARA, YWHAQ, ATF5, BCL11B, DYNLL1, HTRA2, SON, SHH, MEN1,
TOPORS, ROBO1, CDK4, PSMD8, DDX19A, JAK3, CLN8, HIPK2, SOX7, SYVN1, PSMD9, CD38, ITGB3BP, GRIK2, MYC, GAS1, PSMB8, NFKBID, NOX1, CRYAB, PRKCZ, DPEP1, PSMA8, GLS2, STAT5B,
RELA, LRP5, AREL1, MCL1, TNFRSF8, BUB1, MAP3K5, SEMA5A, NAA15, TNFSF14, MDM4, PLA2G6, BIN1, PTGIS, PIK3CG, HMGCR, NRBP2, IRAK1, NOL3, TMEM102, FLNA, ING2, TNFRSF10B, PRNP, AVP,
UMODL1, APBB2, CDK1, GPI, AURKB, ITM2C, HSPA5, ZBTB16, NME3, KDM1A, VIP, FAIM2, HEY2, ECT2, MUSK, AGRN, SOX9, ADA, EDNRB, PHLDA3, NKX3-1, ID1, RBCK1, MMP9, HYOU1,
APH1B, NANOS3, PIM1, USP17L2, HAX1, CITED2, RTN4, SPHK2, CD274, ZC3HC1, IL1A, RPS6, MTDH, NTRK2, RPS6KB1, BCL2L2, ITSN1, PTRH2, APH1A, PDIA3, GDF5, THOC6, SET, GADD45B, ARHGEF12,
CASP12, CAMK1D, FOSL1, CDKN2A, CLN3, PSMA4, NSMF, NLRP2, PDPK1, PSMB10, IER3IP1, PSMA1, IL2RB, FBH1, NAA38, ACTN1, MFF, PNMA5, TOP2A, BARD1, GDF9, PTPA, CCL3, PPARD, CASP2,
GOLPH3, CIDEC, BMP8A, INTS1, PPID, VHL, FBXW7, MAP3K10, TFAP2B, NLRC4, POU3F3, YWHAG, ALX4, PARL, ALKBH1, TSPO, FRZB, BAG1, LGMN, HOXA5, AXL, MAEA, CASP8AP2, NOC2L, ZMYND11,
CCL5, DAB2IP, ABL2, FGD1, TNFRSF1A, PSME4, MDK, ACER2, ADAM8, YWHAZ, PRKAA1, ZPR1, PNMA3, YWHAH, TIAM2, KIF14, BFAR, PRKRA, BMP8B, FLT3, FOXC2, BAG6, ARHGAP4, INSL3, SIAH2,
STK40, SERPINB13, SERPINB2, NRP1, CCK, SPRY2, TEX11, DICER1, DDB1, FOXB1, CSNK2A1, BIK, CD74, ALOX12, ANKRD1, NTF4, SMAD3, KALRN, G6PD, LCMT1, PLAC8, POU4F1, DAD1, FKBP8, UTP11,
BAD, ZSWIM2, LEF1, GCLM, BCL2L12, SEMA4D, GSN, NOX4, SIN3A, PLEKHG5, IHH, COL4A3, DYNLL2, BMP5, PRKCQ, SKI, BTG1, ADCYAP1, SQSTM1, RARG, CASP14, NLRP1, CARD9, RASA1, AR,
AURKA, BNIP2, HGF, FOXP1, BAG3, API5, CTH, RNPS1, CFDP1, PAFAH2, GLO1, MED1, PHB1, GPLD1, GRINA, TRIM24, NOTCH2, CSRNP3, HIGD1A, NDUFS3, HSPA9, PRKCA, PAX8, WNK3, CD40LG,
SERINC3, TFAP4, CTNNA1, CCN2, EPHA7, TPT1, ATP7A, S100A8, PSMD13, OSR1, NTRK1, BEX2, MECP2, PSMC2, PDCD10, KRAS, CRLF1, GPER1, ARHGEF9, TBX3, MAPK8, PRDX3, PSMD11, PLK1, SIGLEC1,
ZNF346, APC, E2F1, LGALS1, NKX2-5, FNDC1, SPHK1, IVNS1ABP, INCA1, DAPK2, TRAF6, HSH2D, SCX, TPD52L1, NEURL1, TRIM35, ZC3H8, HSP90B1, CALR, STK4, FLCN, XBP1, FEM1B, HCAR2, PAWR,
DLX1, SLC46A2, XRCC4, FNIP1, MDM2, BNIP1, NCOA1, NCK1, TAF9, SH3RF1, PGAP2, GRIN2A, ZNF16, GAL, CCL19, PSMD7, DEDD2, TERT, BCL2A1, PKHD1, SRPX, PIDD1, MIEN1, DNAJC5, PALB2,
PSENEN, ARNT2, EEF1A2, CAMK2B, AKT1S1, CIDEB, LYN, SLC25A27, SCG2, KITLG, CARD17P, STRADB, SOX4, BAX, GREM1, PMAIP1, PCID2, MERTK, ELAPOR1, ARHGDIA, ISL1, EI24, RAC1, CEACAM5, ITGB1,
STXBP1, TNFRSF18, CNTF, NOG, PCGF2, BCL2L13, NKX2-6, CCNG1, ARHGEF16, PRAMEF6, AIFM2, F3, HMGB1, TP53INP1, BRAF, CLU, TMF1, RSL1D1, BCL2L10, PRAME, GZMA, HIGD2A, CYP1B1, HDAC3, WNT5A,
UBA52, HOXA13, YWHAB, GDNF, NLE1, IFIT3, GLI3, FASLG, ALDH1A2, EPO, MT3, ZNF268, NUP62, PPP1CA, ALDH1A3, CBX4, DNM1L, NLRP3, HSP90AB1, PROK2, ARHGEF3, TP73, ITGA5, SKP2, PHLDA1,
GPRASP3, PTEN, LEFTY1, FCER1G, RBM25, S100B, EYA1, DHRS2, PRAMEF17, RIPK2, EIF2AK2, CTNNBL1, ALX3, TFAP2D, KCNMA1, TSC22D3, NR3C1, BDKRB2, GSK3B, MNT, ARHGEF17, AHI1, TRIAP1, STAT5A, MYD88,
NKX3-2, RPS27L, BEX3, TEK, INHA, G0S2, DHODH, UNC5A, RFFL, PSMC4, DDIT3, RIPK3, CASP1, ANXA4, ACVR1, IFIT2, BMF, SNCA, YAP1, ATAD3A, MAP3K11, CDK5, ITGA6, GCLC, WWOX,
SCT, ATF4, PSMA6, AKAP13, ANGPT1, TNFRSF4, ARRB2, MEF2C, IL31RA, GSK3A, BMPR1B, ZFAND6, KLF11, BNIP3, PLEKHF1, HNF1B, CCL21, PIM3, PRAMEF15, MAP2K7, TNIP2, TRIM39, BIRC8, TRAF4, PRDX2,
F2R, PPP3R1, PSMA5, SPDEF, SARM1, GRK1, SUDS3, RIPK1, VDR, GRM4, UCP2, PSMD3, PRMT2, SLIT2, VNN1, RHBDD1, EEF1E1, PSMD12, LTK, NEUROD1, APAF1, PIM2, ING3, NAIP, RHOB,
PSEN2, HSPE1, PIK3CA, NQO1, IL1B, ID3, CNR1, RPS6KA3, RAPSN, PSMB7, LTA, SFRP2, NRAS, DLG5, ROCK1, MAPK8IP1, P2RX1, G2E3, RPS6KA1, PSMD4, STAT1, KIFAP3, PSMD1, BIRC7, CAPN3,
EGR3, DHCR24, BAK1, ABR, TFPT, S100A9, CCN1, MTCH1, IL19, PHIP, ADAMTSL4, RNF34, ESR1, CAT, DYNAP, CD44, MSTN, EGLN2, SOD1, AZU1, CD3G, PDCD6, TWIST2, PSMB5, HDAC2,
FGF4, SPOP, HTT, TRPS1, SYNGAP1, PSME1, NOD1, ARHGEF11, BMP3, CBL, BCL2, RRN3, FGD2, JMY, NFE2L2, CDC34, UBQLN1, TNFRSF10D, CLEC5A, MPV17L, GDF10, STIL, HTATIP2, LAMTOR5, FAP,
AMBRA1, STAT3, B4GALT1, IGFBP3, AVEN, DOCK8, GABRA5, CYCS, OPA1, PRAMEF2, IL24, NDUFA13, TNFSF10, ARHGEF6, DCUN1D3, NHERF1, OSM, RAPGEF2, NES, IL13, ZMAT3, XRCC2, OXR1, MYOCD, PSMC5,
ASNS, DLC1, RACK1, UCN, GPX1, JUN, CARD10, TSC22D1, ACAA2, PSMB2, CASP3, LEP, MAEL, GDF3, BECN1, BDNF, SP100, TRAF5, COMP, PTGS2, PSMD6, MICAL1, LGALS3, DDX20, LILRB1,
NAT8, PSMB3, SNCB, UBC, ZNF205, PNMA1, P4HB, HCK, PSMD5, OSGIN1, IL12A, SIX1, CACNA1A, BARHL1, EGLN3, PNMA2, LIMS2, AAMDC, APOE, CTTN, CD248, TRAF3, SELENOS, UBB, TP63,
PIAS4, IRF7, DUSP6, CDKN2D, INHBA, IL6, IL10, TP53, SERBP1, TLR3, MRTFA, RAD9A, MLLT11, MUL1, IFIH1, PROP1, ADAMTS20, NUAK2, AGT, SCIN, FAS, SENP1, WNT11, SHQ1, RNF7,
CCAR2, ANGPTL4, ABL1, PSMA2, STK26, SFRP4, PPARGC1A, CDK5R1, PELI3, GCG, CARD8, AKT1, CIDEA, SIAH1, TRAF2, PSMF1, GRIK5, ERCC5, TRADD, CREB3, SOS2, FFAR4, PSME2, CAV1, JAK2,
SMAD6, INHBB, INHBE, DEPTOR, RET, TMBIM6, ELL3, TNFSF15, PDILT, NLRP12, LMNA, URI1, NFKB1, MALT1, TAX1BP1, AQP1, PEA15, SIRT1, TMBIM1, PDCD5, XIAP, SKIL, TLE1, BIRC5, MCF2,
AIPL1, IFI6, CD59, MNAT1, PARK7, CTSH, GSDME, TWIST1, WRN, MSX2, IL7, DBH, PYCARD, FIGNL1, BOK, IP6K2, NAA35, BMP6, ACVR1C, CARD6, IFNB1, FGFR1, FAM162A, DFFA, CIB1,
ACTN3, BID, PSMC1, PPP2R1A, PLK2, GRID2, ACTN2, IL11, ANXA1, IFI27, BCL2L14, NOD2, CTNNB1, IL6ST, SOX8, TBX5, INHBC, SEPTIN4, BMP7, NMT1, MGMT, DNM2, PAK5, FGD3, DAXX,
PRLR, MAD2L1, C5AR1, APIP, ING4, MAPK9, STAMBP, PRKCH, RAF1, TRIM32, HMOX1, WNT4, GDF11, IKBKG, KNG1, TGFB3, SMO, MAP4K4, BMP10, NGFR, BCL3, FOXL2, IER3, TBX1, CRADD,
ADRB1, GABRB3, WNT3A, IRF5, EIF2AK3, THBS1, MPO, DUSP1, WNT7A, MSX1, AMIGO2, PPP3CC, MYDGF, HIP1, PTK2, ACKR3, BMP15, NOS1AP, SGMS1, PSMC6, GDF1, PDK4, HPN, FOXC1, MELK,
UNC5B, NF1, PRKAA2, PPARG, NFATC4, PLEKHG2, PDE3A, ANO6, ARRB1, LTBR, BCAR1, OLFM4, SFRP1, TIGAR, YBX3, PIK3R1, PDE1A, CARD16, BCAP31, HAND2, GATA1, TRIM2, BTK, TFAP2A, ICAM1,
SUPV3L1, CTSB, PRKN, PRAMEF16, LRRK2, EGFR, SRC, VIL1, ANKRD13C, IL12B, ASIC2, LRP6, SERPINB9, IL2, NODAL, NCSTN, MYO18A, VDAC2, CASP7, TGM2, PSMB1, CCR7, MUC1, ACTN4, KRIT1,
DCC, CASP10, P2RX7, PTGFR, BTC, CAMK2A, ARL6IP5, NTF3, MADD, PDCD7, IKZF3, AGAP2, BCL10, ADORA1, INSL6, AGTR2, RASSF6, SIX4, BIRC2, ZNF622, CTSC, SMPD1, PA2G4, BAG4, PAK2,
ARHGEF2, PDCD2, FIS1, SRA1, TXNIP, TGFB2, IKBKB, CLIP3, YWHAE, PAX4

Link: http://amigo.geneontology.org/amigo/term/GO:0042981
